# NR3C1 (nuclear receptor subfamily 3 group C member 1)

Organism: Homo sapiens
Source: TransmiR v3, literature

Repressed microRNAs (1):
- hsa-mir-143: LNCaP, ChIP; PMID 32568179
